Oxyphilic Adenoma
Homo sapiens, Harmonizome dataset DisGeNET Gene-Disease Associations

Link: https://www.disgenet.org/browser/0/1/0/C1510502
Set type: disease
Association: gene-disease associations curated from genetic association studies
Measurement: genetic association by data aggregation from genome-wide association and other genetic association studies

Genes (98):
AKT1S1, AMACR, AP1M2, BRAF, BRD2, BSND, CASP3, CAV1, CCND1, CD44, CD82, CD9, CDC73, CDH1, CDH16, CDR2, CLDN7, CLDN8, DERL1, DES, EGLN2, ESR1, FGFR1, FLCN, FNIP1,
FNIP2, FOLH1, GAS6, GATA3, H4C1, H4C11, H4C12, H4C13, H4C14, H4C15, H4C16, H4C2, H4C3, H4C4, H4C5, H4C6, H4C8, H4C9, HCK, HMMR, HOXA9, HYAL4, IGF1, IGFBP3, IGFBP5,
KIT, KITLG, KLK7, KRT20, KRT7, LDHA, LIAT1, LMLN, LMO3, MAL2, MCM2, MITF, MSMB, MST1, MT-ND6, NR3C1, PAX2, POLR2A, POMC, PPRC1, PRKCA, PRKCB, PRL, PROM2, PRRT2,
PRSS8, PTGS2, PVALB, RASSF1, REXO1, S100A1, SAG, SCG3, SLC25A5, SLC2A1, SLC2A2, SLC2A4, SOX10, TFE3, TFEB, TMPRSS13, TP53, TSHR, VCAM1, VHL, VIM, WDHD1, ZFP42
